mesangial cell development (GO:0072143)
Mus musculus, miEAA, GO Annotations indirect mature

microRNAs (3):
mmu-miR-155-5p mmu-miR-17-5p mmu-miR-20a-5p
